Disease: congenital diarrhea 6
Species: Homo sapiens
Database: GenCC gene-disease validity submissions
Identifier: MONDO:0013825

Genes (1):
- GUCY2C (guanylate cyclase 2C): strong (autosomal dominant, Labcorp Genetics (formerly Invitae)) PMID:22436048 PMID:25994218; limited (autosomal recessive, Laboratory for Molecular Medicine); supportive (autosomal dominant, Orphanet) PMID:22436048; definitive (autosomal dominant, G2P) PMID:22436048; 1 more
